GO term: C-X-C chemokine receptor activity
Species: Xenopus laevis
Database: Gene Ontology annotations
Description: Combining with a C-X-C chemokine and transmitting the signal from one side of the membrane to the other to initiate a change in cell activity. A C-X-C chemokine has a single amino acid between the first two cysteines of the characteristic four cysteine motif.
Identifier: GO:0016494
Parent terms: is a chemokine receptor activity
Aspect: molecular function
Evidence codes: IDA direct assay; IEA electronic annotation; ISS sequence or structural similarity

Genes annotated directly (4):
- cxcr1.L (C-X-C motif chemokine receptor 1 L homeolog): enables, IEA
- cxcr4.S (C-X-C motif chemokine receptor 4 S homeolog): enables, ISS
- cxcr1.S (C-X-C motif chemokine receptor 1 S homeolog): enables, IEA
- cxcr4.L (C-X-C motif chemokine receptor 4 L homeolog): enables, IDA PMID:11069075; IDA PMID:11859124
